Organism: Homo sapiens
Source: Rat Genome Database disease ontology annotations
Evidence codes: EXP inferred from experiment

Genes annotated directly (2):
- CD4 (CD4 molecule): EXP from CTD PMID:9546790
- TNFRSF8 (TNF receptor superfamily member 8): EXP from CTD PMID:9379333

Further genes annotated to more specific terms (2):
BCL2 IL32

Disease: AIDS-Related Opportunistic Infections
Opportunistic infections found in patients who test positive for human immunodeficiency virus (HIV). The most common include PNEUMOCYSTIS PNEUMONIA, Kaposi's sarcoma, cryptosporidiosis, herpes simplex, toxoplasmosis, cryptococcosis, and infections with Mycobacterium avium complex, Microsporidium, and Cytomegalovirus.
Identifier: DOID:9000571
Synonyms: AIDS-Related Opportunistic Infection; HIV-Related Opportunistic Infection; HIV Related Opportunistic Infections
Parent terms: is a acquired immunodeficiency syndrome; is a Opportunistic Infections
Child terms with annotated genes: AIDS-Related Kaposi Sarcoma (2)
